Organism: Homo sapiens
Source: Gene Ontology annotations
Aspect: biological process
Evidence codes: IBA biological aspect of ancestor; IDA direct assay; IEA electronic annotation

Genes annotated directly (6):
- SNAP91 (synaptosome associated protein 91): involved in, IEA
- ANKRD13B (ankyrin repeat domain 13B): involved in, IBA
- PICALM (phosphatidylinositol binding clathrin assembly protein): involved in, IEA
- LRPAP1 (LDL receptor related protein associated protein 1): involved in, IDA PMID:7774585
- ANKRD13A (ankyrin repeat domain 13A): involved in, IBA
- ANKRD13D (ankyrin repeat domain 13D): involved in, IBA

Further genes annotated to more specific terms (116):
ARF6, AHI1, SDCBP, CCL21, HIP1, ANGPT1, NCDN, SFRP4, ANXA2, UNC119, MIR27B, MKLN1, TF, TBC1D5, H1-1, ARF1, RAC1, UBQLN2, ATAD1, NUMB, HAMP, ATXN2, ABCA2, BICD1, TAMALIN,
APLNR, WASL, PICK1, SERPINE1, ADIPOQ, DLG4, RABEP1, IQSEC3, AAK1, VAC14, HIP1R, USP46, SYK, APOC3, APP, WDR54, MIR199A1, APLN, EGF, IQSEC1, CCR7, WNT3A, MIR205, CCDC32, VEGFA,
APELA, PCSK9, SELE, HPCA, NTF3, MIR17, RNF216, MIR185, ITGB3, NRG1, DKK1, LDLRAP1, GSG1L, BMP2K, MTMR2, IL4, APOA5, AP2M1, PLCG2, PPP3R1, GREM1, RALA, DRD2, SMAP1, CBL,
DRD4, DGKD, USH1G, RIN3, ARRB1, DAB2, RAB21, CLU, OPHN1, NECAB2, ARAP1, PIP5K1C, SH3GL3, NEU3, IQSEC2, INSR, MDM2, TNK2, SGIP1, LPAR1, APOC2, PPT1, HFE, PIK3CB, FLOT1,
CCL19, B2M, ARC, FMR1, SYT17, EFNB2, DTNBP1, ARRB2, SUSD4, VTN, C3, CD63, MAGI2, APOC1, USP6, RSPO1

GO term: regulation of receptor-mediated endocytosis
Any process that modulates the frequency, rate or extent of receptor mediated endocytosis, the uptake of external materials by cells, utilizing receptors to ensure specificity of transport.
Identifier: GO:0048259
Synonyms: regulation of receptor mediated endocytosis
Parent terms: is a regulation of endocytosis; is a regulation of vesicle-mediated transport
Regulates: regulates receptor-mediated endocytosis
Child terms with annotated genes: regulation of receptor internalization (76); positive regulation of receptor-mediated endocytosis (53); negative regulation of receptor-mediated endocytosis (31); regulation of clathrin-dependent endocytosis (16)
